# Dendritic Cells

Organism: Homo sapiens
Source: miEAA, miRWalk Organs mature

microRNAs (10):
- hsa-let-7e-3p
- hsa-let-7e-5p
- hsa-let-7i-5p
- hsa-miR-146a-5p
- hsa-miR-155-3p
- hsa-miR-155-5p
- hsa-miR-181a-5p
- hsa-miR-21-5p
- hsa-miR-29a-3p
- hsa-miR-34a-5p
